GO term: Toll signaling pathway
Species: Homo sapiens
Database: Gene Ontology annotations
Description: The series of molecular signals initiated by an extracellular ligand binding to the receptor Toll on the surface of a target cell, and ending with the regulation of a downstream cellular process, e.g. transcription.
Identifier: GO:0008063
Synonyms: Tl signaling pathway; Tl signalling pathway; Toll signalling pathway
Parent terms: is a cell surface receptor signaling pathway
Aspect: biological process
Evidence codes: IBA biological aspect of ancestor; IEA electronic annotation; IMP mutant phenotype

Genes annotated directly (3):
- TRAF3 (TNF receptor associated factor 3): involved in, IEA
- PALM3 (paralemmin 3): involved in, IMP PMID:21187075; IBA
- MYD88 (MYD88 innate immune signal transduction adaptor): involved in, IBA; IEA

Genes annotated directly: involved in, IBA (4):
IRAK1, IRAK2, IRAK3, IRAK4
